Organism: Xenopus tropicalis
Source: Alliance of Genome Resources disease annotations
Evidence codes: IEA electronic annotation

Associated genes (5):
- sema6b (sema domain, transmembrane domain (TM), and cytoplasmic domain, (semaphorin) 6B): implicated via orthology, IEA based on SEMA6B (Hsa)
- scarb2 (scavenger receptor class B member 2): implicated via orthology, IEA based on Scarb2 (Mmu)
- optn (optineurin): marker via orthology, IEA based on OPTN (Hsa)
- gosr2 (golgi SNAP receptor complex member 2): implicated via orthology, IEA based on Membrin (Dme)
- slc7a6os (solute carrier family 7 member 6 opposite strand): implicated via orthology, IEA based on SLC7A6OS (Hsa)

Further genes annotated to more specific terms (16):
- asah1 (N-acylsphingosine amidohydrolase (acid ceramidase) 1)
- atn1 (atrophin 1)
- cers1 (ceramide synthase 1)
- cstb (cystatin B)
- epm2a
- gpatch1 (G-patch domain containing 1)
- gys1 (glycogen synthase 1)
- kcnc1 (potassium channel, voltage gated Shaw related subfamily C, member 1)
- kctd7 (potassium channel tetramerization domain containing 7)
- lmnb2 (lamin B2)
- nhlrc1 (NHL repeat containing E3 ubiquitin protein ligase 1)
- polg (polymerase (DNA) gamma, catalytic subunit)
- prdm8 (PR domain containing 8)
- prickle1 (prickle planar cell polarity protein 1)
- rere (arginine-glutamic acid dipeptide repeats)
- trmu (tRNA mitochondrial 2-thiouridylase)

Disease: progressive myoclonus epilepsy
A variable age at onset electroclinical syndrome characterized by a relentlessly progressive disease course until death.
Identifier: DOID:891
Synonyms: atypical inclusion body disease; atypical inclusion-body diseases; Biotin-Responsive Encephalopathies; Biotin Responsive Encephalopathy; Familial Progressive Myoclonic Epilepsy; May White syndrome
Parent terms: is a variable age at onset electroclinical syndrome; is a Myoclonic Epilepsies
Child terms with annotated genes: dentatorubral-pallidoluysian atrophy (2); sensory ataxic neuropathy, dysarthria, and ophthalmoparesis (1); progressive myoclonus epilepsy 4 (1); progressive myoclonus epilepsy 10 (1); progressive myoclonus epilepsy 3 (2); progressive myoclonus epilepsy 7 (1); progressive myoclonus epilepsy 6 (1); progressive myoclonus epilepsy 9 (1); progressive myoclonus epilepsy 8 (1); spinal muscular atrophy with progressive myoclonic epilepsy (1); MERRF Syndrome (1); Lafora disease (3); Unverricht-Lundborg syndrome (2)
